abnormal inner ear vestibule morphology
Mus musculus, Mouse Genome Informatics, Mammalian Phenotype annotations of single-gene genotypes

any structural anomaly of the cavity between the semicircular canals and the cochlea of the inner ear

Identifier: MP:0000034
Synonyms: abnormal bony labyrinth vestibule morphology; abnormal inner ear vestibulum morphology; abnormal osseous labyrinth vestibule morphology; abnormal vestibule of bony labyrinth morphology
Parent terms: is a abnormal inner ear morphology
Child terms with annotated genes: abnormal vestibular hair cell morphology (48); absent inner ear vestibule (5); abnormal otolith organ morphology (57); abnormal vestibular dark cell morphology (1); abnormal inner ear vestibular sensory neuron innervation pattern (3)

Genes whose perturbation gives this phenotype (31):
- Ap3d1 (adaptor-related protein complex 3, delta 1 subunit): Ap3d1<mh>/Ap3d1<mh> PMID:6736600; Ap3d1<mh>/Ap3d1<mh> PMID:4448900
- Atp2b2 (ATPase, Ca++ transporting, plasma membrane 2): Atp2b2<tm1Ges>/Atp2b2<tm1Ges> PMID:9668038; Atp2b2<Elfin>/Atp2b2<Elfin> PMID:21325754
- Clrn2 (clarin 2): Clrn2<mpc169H>/Clrn2<mpc169H> PMID:27534441
- Dlx5 (distal-less homeobox 5): Dlx5<tm1Levi>/Dlx5<tm1Levi> PMID:10433909
- Espn (espin): Espn<je>/Espn<je>
- Fgf10 (fibroblast growth factor 10): Fgf10<tm1Wss>/Fgf10<tm1Wss> PMID:12761848
- Fgf3 (fibroblast growth factor 3): Fgf3<tm1Mrc>/Fgf3<tm1Mrc> PMID:8223243
- Grxcr1 (glutaredoxin, cysteine rich 1): Grxcr1<mpc265H>/Grxcr1<mpc265H> PMID:27534441
- hb (head bobber): hb/hb
- Hes1 (hes family bHLH transcription factor 1): Hes1<tm1Fgu>/Hes1<tm1Fgu> PMID:11425898
- Hes5 (hes family bHLH transcription factor 5): Hes5<tm1Fgu>/Hes5<tm1Fgu> PMID:11425898
- Hmx2 (H6 homeobox 2): Hmx2<tm1Tlu>/Hmx2<tm1Tlu> PMID:11748138
- Hoxa1 (homeobox A1): Hoxa1<tm1Ipc>/Hoxa1<tm1Ipc> PMID:11528388; Hoxa1<tm1Mrc>/Hoxa1<tm1Mrc> PMID:1346922
- Kcne1 (potassium voltage-gated channel, Isk-related subfamily, member 1): Kcne1<tm1Sfh>/Kcne1<tm1Sfh> PMID:11223304
- Kcnq1 (potassium voltage-gated channel, subfamily Q, member 1): Kcnq1<vtg-3J>/Kcnq1<vtg-3J>; Kcnq1<tm1Apf>/Kcnq1<tm1Apf> PMID:11120752
- Lama2 (laminin, alpha 2): Lama2<dy>/Lama2<dy> PMID:12126936
- Lmx1a (LIM homeobox transcription factor 1 alpha): Lmx1a<bsd>/Lmx1a<bsd> PMID:23226461
- mpc285H: mpc285H/mpc285H PMID:27534441
- mpc312H: mpc312H/mpc312H PMID:27534441
- Myo6 (myosin VI): Myo6<mpc285H>/Myo6<mpc285H> PMID:27534441
- Myo7a (myosin VIIA): Myo7a<mpc142H>/Myo7a<mpc142H> PMID:27534441
- Naglu (alpha-N-acetylglucosaminidase (Sanfilippo disease IIIB)): Naglu<tm1Efn>/Naglu<tm1Efn> PMID:17712420
- Ntrk2 (neurotrophic tyrosine kinase, receptor, type 2): Ntrk2<tm1Kln>/Ntrk2<tm1Kln> PMID:12925599
- Pax2 (paired box 2): Pax2<tm1Pgr>/Pax2<tm1Pgr> PMID:16916509
- Pou4f3 (POU domain, class 4, transcription factor 3): Pou4f3<tm1Whk>/Pou4f3<tm1Whk> PMID:11807038
- pr (porcine tail): pr/pr
- Six1 (sine oculis-related homeobox 1): Six1<Cwe>/Six1<+> PMID:19389353
- Slc12a2 (solute carrier family 12, member 2): Slc12a2<mpc246H>/Slc12a2<mpc246H> PMID:27534441
- Slc26a4 (solute carrier family 26, member 4): Slc26a4<loop>/Slc26a4<loop> PMID:20442411
- Tbx10 (T-box 10): Tbx10<Dc>/Tbx10<+> PMID:5297683
- Wfs1 (wolframin ER transmembrane glycoprotein): Wfs1<tm1.1Bedel>/Wfs1<tm1.1Bedel> PMID:37386014

Further genes annotated to more specific terms (57):
Ankrd6, Ap1g1, Atf2, Atg4b, Atg5, Atoh1, Bdnf, Bmp4, Cachd1, Cacng2, Cdh23, Chd7, Cib2, Cib3, Clic5, Emx2, Eya1, Foxi1, Gata3, Gbx2, Gfi1, Gy, Hmx3, Itga8, Kcnj10,
Kit, Marveld2, Mctp1, Mir96, Mitf, mix, Myo15a, Myo3b, Oc90, Otog, Otx1, Pax3, Pcdh15, Phex, Ptprq, Rest, rg, S1pr2, Shh, Sig, Slc25a13, Sox2, Srrm4, Stk32a, Tbx1,
Tmc1, Tmie, Tmprss3, Ush1c, Ush1g, Vangl2, Whrn
